core promoter binding (GO:0001047)
Caenorhabditis elegans, WormEnrichr library GO Molecular Function AutoRIF Predicted zscore

Set type: genes predicted for the term from their co-expression with genes already linked to it

Genes (200):
let-418, his-24, panl-3, cnk-1, set-14, hrpr-1, bet-2, E02D9.1, ced-9, C09H10.5, pqn-21, dpy-22, Y42H9AR.4, die-1, C52B9.8, R04E5.8, wnk-1, swsn-4, hil-3, T09B4.5, cbp-1, hcp-6, tcab-1, pbrm-1, Y17G7B.18,
sec-3, pqn-59, pig-1, cyk-4, tres-1, nyn-2, Y37E11AM.2, nrd-1, tmem-39, C15C8.4, chd-7, chk-1, F35C11.5, unc-101, chd-3, T26C12.3, lmbr-1, lin-54, let-607, lsd-1, Y48G1C.12, pqn-20, sqv-5, intk-1, bet-1,
ani-1, cdl-1, cdc-14, F31A3.5, zfp-1, meg-1, grk-1, swsn-7, cdt-1, algn-9, top-1, unc-71, clh-5, daf-18, dscc-1, nhr-20, fbxc-51, alg-2, pola-1, nfyb-1, C33A11.2, K10C3.4, plk-1, daf-1, sup-17,
T20F5.6, tam-1, C05D9.7, grld-1, F59E12.9, unc-50, C50B6.3, hpk-1, spk-1, sam-4, sam-10, cht-1, cdc-42, trpp-9, sgo-1, gex-2, gln-6, lin-66, R04D3.3, wrm-1, mex-5, ced-4, zyg-11, K04G7.1, csc-1,
swsn-1, psf-3, dpy-27, nhr-71, ppm-1.G, C06A5.3, ceh-86, rnp-1, unc-61, ekl-4, mbk-2, sli-1, bed-2, cec-8, pis-1, cash-1, gsp-2, pos-1, ceh-38, top-2, rsks-1, ZC53.1, lgl-1, unc-59, C04B4.2,
mom-5, egl-27, pygo-1, ooc-3, unc-34, cdc-25.2, rsp-4, let-526, lsy-22, pup-2, vab-1, spn-4, uaf-2, gei-4, mex-6, T12G3.6, Y50D4C.6, ztf-29, baz-2, attf-2, tsct-2, W05H9.2, unc-40, hmg-1.1, pop-1,
cks-1, F53H1.4, chin-1, atf-7, ing-3, rsp-3, src-1, rsp-8, cit-1.1, jmjd-2, tgn-38, efn-4, lat-1, cam-1, wdr-20, mrg-1, T18D3.1, epn-1, F54D10.5, ccr-4, unc-84, ain-2, T26A5.6, csk-1, K04C1.2,
myrf-2, asd-1, arrd-1, num-1, ttc-17, sop-3, pal-1, ubxn-4, nhr-274, ccz-1, htz-1, rho-1, nhr-25, K07A1.17, swsn-3, C41D11.3, C50F2.2, cyb-2.2, T09B9.4, hrpa-1, cyd-1, C46H3.2, zipt-11, oma-2, nova-1
